chondrosarcoma
Rattus norvegicus, Alliance of Genome Resources disease annotations

A bone sarcoma that has material basis in cells derived from transformed cells that produce cartilage.

Identifier: DOID:3371
Synonyms: cartilaginous cancer; chondrosarcoma of bone; chondrosarcomas; primary chondrosarcoma of the bone
Parent terms: is a bone sarcoma
Child terms with annotated genes: extraskeletal myxoid chondrosarcoma (1)
Evidence codes: IEA electronic annotation; IEP expression pattern; IMP mutant phenotype

Associated genes (6):
- Ext1 (exostosin glycosyltransferase 1): marker via orthology, IEA based on EXT1 (Hsa)
- Fgfr3 (fibroblast growth factor receptor 3): marker, IEP PMID:17907424
- Chi3l1 (chitinase 3 like 1): marker via orthology, IEA based on CHI3L1 (Hsa)
- Mtor (mechanistic target of rapamycin kinase): implicated, IMP PMID:22761648
- Col2a1 (collagen type II alpha 1 chain): implicated via orthology, IEA based on COL2A1 (Hsa)
- Taf15 (TATA-box binding protein associated factor 15): implicated via orthology, IEA based on TAF15 (Hsa)

Further genes annotated to more specific terms (1):
Nr4a3
